microRNA set: chaperone-mediated autophagy (GO:0061684)
Species: Mus musculus
Database: miEAA, GO Annotations indirect mature

microRNAs (7):
mmu-miR-145a-5p, mmu-miR-149-5p, mmu-miR-3105-5p, mmu-miR-335-3p, mmu-miR-425-5p, mmu-miR-448-5p, mmu-miR-7b-5p
